Organism: Homo sapiens
Source: Gene Ontology annotations
Aspect: biological process
Evidence codes: IDA direct assay; IEA electronic annotation; IMP mutant phenotype; ISS sequence or structural similarity

Genes annotated directly (5):
- HOXB4 (homeobox B4): involved in, IDA PMID:18932205
- NR5A2 (nuclear receptor subfamily 5 group A member 2): involved in, ISS
- RBM24 (RNA binding motif protein 24): involved in, IMP PMID:26990106
- SIRT6 (sirtuin 6): involved in, IDA PMID:27912097; ISS; IEA
- SP7 (Sp7 transcription factor): involved in, IDA PMID:18932205

Genes annotated directly: involved in, ISS; IEA (4):
TCF15, NUDT21, PTN, MTCH2

Further genes annotated to more specific terms (10):
TGFB2 SOX5 SOX9 NR6A1 LTBP3 SOX6 FOXC1 TBX5 DHX36 NKX2-5

GO term: positive regulation of stem cell differentiation
Any process that activates or increases the frequency, rate or extent of stem cell differentiation.
Identifier: GO:2000738
Parent terms: is a positive regulation of cell differentiation; is a regulation of stem cell differentiation
Regulates: positively regulates stem cell differentiation
Child terms with annotated genes: positive regulation of cardioblast differentiation (4); positive regulation of hematopoietic stem cell differentiation (1); positive regulation of mesenchymal stem cell differentiation (5)
